Decreased Spinal Cord Size MP:0000956
Mus musculus, Enrichr library MGI Mammalian Phenotype Level 4 2024

Set type: genes associated with a phenotype
Resource: http://www.informatics.jax.org/

Genes (11):
- Hgs (HGF-regulated tyrosine kinase substrate)
- Cacna2d2 (calcium channel, voltage-dependent, alpha 2/delta subunit 2)
- Vit (vitrin)
- Runx3 (runt related transcription factor 3)
- Shh (sonic hedgehog signaling molecule)
- Zfp24 (zinc finger protein 24)
- Slc25a46 (solute carrier family 25, member 46)
- Afg3l2 (AFG3-like AAA ATPase 2)
- Ntf3 (neurotrophin 3)
- Ptk7 (PTK7 protein tyrosine kinase 7)
- Clp1 (CLP1, cleavage and polyadenylation factor I subunit)
